cutaneous lupus erythematosus
Homo sapiens, Rat Genome Database disease ontology annotations

A lupus erythematosus that causes skin lesions on parts of the body that are exposed to sunlight.

Identifier: DOID:0050169
Synonyms: subacute cutaneous lupus erythematosus
Parent terms: is a skin disease; is a connective tissue disease; is a lupus erythematosus
Child terms with annotated genes: Chilblain lupus (3); Discoid Lupus Erythematosus (8)
Evidence codes: IEP expression pattern; ISO sequence orthology; ISS sequence or structural similarity

Genes annotated directly (6):
- CCR3 (C-C motif chemokine receptor 3): IEP PMID:21844117
- CSF1 (colony stimulating factor 1): ISO PMID:18981160
- IL17A (interleukin 17A): IEP PMID:20493423
- TREX1 (three prime repair exonuclease 1): ISS from MouseDO
- CD40 (CD40 molecule): IEP PMID:18050371
- CD40LG (CD40 ligand): IEP PMID:18050371

Further genes annotated to more specific terms (7):
- ANXA1 (annexin A1)
- CYBB (cytochrome b-245 beta chain)
- HLA-DQA1 (major histocompatibility complex, class II, DQ alpha 1)
- NAT2 (N-acetyltransferase 2)
- OGG1 (8-oxoguanine DNA glycosylase)
- SAMHD1 (SAM and HD domain containing deoxynucleoside triphosphate triphosphohydrolase 1)
- STING1 (stimulator of interferon response cGAMP interactor 1)
